Organism: Danio rerio
Source: Alliance of Genome Resources disease annotations
Evidence codes: IEA electronic annotation

Associated genes (1):
- mns1 (meiosis-specific nuclear structural 1): implicated via orthology, IEA based on MNS1 (Hsa)

Disease: visceral heterotaxy 9
A visceral heterotaxy that is characterized by randomization of organ laterality, resulting in defects such as situs inversus and dextrocardia and that has material basis in homozygous mutation in the MNS1 gene on chromosome 15q21.
Identifier: DOID:0051023
Synonyms: autosomal visceral heterotaxy-9 with male infertility; HTX9; Visceral Heterotaxy 9, Autosomal
Parent terms: is a autosomal recessive disease; is a male infertility; is a Visceroatrial Heterotaxy, Autosomal Recessive
